Organism: Mus musculus
Source: Alliance of Genome Resources disease annotations
Evidence codes: IEA electronic annotation

Associated genes (21):
- Ftl1 (ferritin light polypeptide 1): implicated via orthology, IEA based on FTL (Hsa)
- Gpx1 (glutathione peroxidase 1): implicated via orthology, IEA based on GPX1 (Hsa)
- Mapt (microtubule-associated protein tau): implicated via orthology, IEA based on Mapt (Rno)
- Fth1 (ferritin heavy polypeptide 1): implicated via orthology, IEA based on FTH1 (Hsa)
- Hamp (hepcidin antimicrobial peptide): marker via orthology, IEA based on Hamp (Rno) | implicated via orthology, IEA based on HAMP (Hsa)
- Stab1 (stabilin 1): implicated via orthology, IEA based on STAB1 (Hsa)
- Ggt1 (gamma-glutamyltransferase 1): marker via orthology, IEA based on Ggt1 (Rno)
- Gstm1 (glutathione S-transferase, mu 1): implicated via orthology, IEA based on GSTM1 (Hsa)
- Slc11a2 (solute carrier family 11 (proton-coupled divalent metal ion transporters), member 2): implicated via orthology, IEA based on SLC11A2 (Hsa)
- Entpd1 (ectonucleoside triphosphate diphosphohydrolase 1): marker via orthology, IEA based on Entpd1 (Rno)
- Bmp6 (bone morphogenetic protein 6): implicated via orthology, IEA based on BMP6 (Hsa)
- Ftl2-ps (ferritin light polypeptide 2, pseudogene): implicated via orthology, IEA based on FTL (Hsa)
- Ireb2 (iron responsive element binding protein 2): marker via orthology, IEA based on Ireb2 (Rno)
- Gstm3 (glutathione S-transferase, mu 3): implicated via orthology, IEA based on GSTM1 (Hsa)
- Atp2a2 (ATPase, Ca++ transporting, cardiac muscle, slow twitch 2): implicated via orthology, IEA based on Atp2a2 (Rno)
- Gstt1 (glutathione S-transferase, theta 1): implicated via orthology, IEA based on GSTT1 (Hsa)
- Gstm6 (glutathione S-transferase, mu 6): implicated via orthology, IEA based on GSTM1 (Hsa)
- Fxn (frataxin): implicated via orthology, IEA based on YFH1 (Sce)
- Gstm2 (glutathione S-transferase, mu 2): implicated via orthology, IEA based on GSTM1 (Hsa)
- Hamp2 (hepcidin antimicrobial peptide 2): implicated via orthology, IEA based on HAMP (Hsa) | marker via orthology, IEA based on Hamp (Rno)
- Hfe (homeostatic iron regulator): implicated via orthology, IEA based on HFE (Hsa)

Further genes annotated to more specific terms (49):
- Wipi1 (WD repeat domain, phosphoinositide interacting 1)
- Slc11a1 (solute carrier family 11 (proton-coupled divalent metal ion transporters), member 1)
- B2m (beta-2 microglobulin)
- Tnf (tumor necrosis factor)
- Tfr2 (transferrin receptor 2)
- Cp (ceruloplasmin)
- Bmp2 (bone morphogenetic protein 2)
- Cst3 (cystatin C)
- Reps1 (RalBP1 associated Eps domain containing protein)
- Pank3 (pantothenate kinase 3)
- Trf (transferrin)
- Hmox1 (heme oxygenase 1)
- Slc40a1 (solute carrier family 40 (iron-regulated transporter), member 1)
- C1qa (complement component 1, q subcomponent, alpha polypeptide)
- Sncg (synuclein, gamma)
- gnd (generalized neuroaxonal dystrophy)
- Pank2 (pantothenate kinase 2)
- Alad (aminolevulinate, delta-, dehydratase)
- Ndufab1 (NADH:ubiquinone oxidoreductase subunit AB1)
- Mb (myoglobin)
- Slc4a1 (solute carrier family 4 (anion exchanger), member 1)
- Hp (haptoglobin)
- Dcakd (dephospho-CoA kinase domain containing)
- Gsr (glutathione reductase)
- Tfrc (transferrin receptor)
- Coasy (Coenzyme A synthase)
- 1600014C10Rik (RIKEN cDNA 1600014C10 gene)
- Alas2 (aminolevulinic acid synthase 2, erythroid)
- Kat5 (K(lysine) acetyltransferase 5)
- Atp7a (ATPase, copper transporting, alpha polypeptide)
- Sncb (synuclein, beta)
- Hjv (hemojuvelin BMP co-receptor)
- nad
- Crat (carnitine acetyltransferase)
- Snca (synuclein, alpha)
- Itga2 (integrin alpha 2)
- Pla2g6 (phospholipase A2, group VI)
- Pon1 (paraoxonase 1)
- Il6 (interleukin 6)
- Pank4 (pantothenate kinase 4)
- Crp (C-reactive protein, pentraxin-related)
- Ppcdc (phosphopantothenoylcysteine decarboxylase)
- inad
- Wipi2 (WD repeat domain, phosphoinositide interacting 2)
- Fn1 (fibronectin 1)
- Wdr45 (WD repeat domain 45)
- App (amyloid beta precursor protein)
- Pank1 (pantothenate kinase 1)
- Bcs1l (BCS1 homolog, ubiquinol-cytochrome c reductase complex chaperone)

Disease: iron metabolism disease
Disorders in the processing of iron in the body: its absorption, transport, storage, and utilization. (From Mosby's Medical, Nursing, & Allied Health Dictionary, 4th ed)
Identifier: DOID:2351
Synonyms: disorder of iron metabolism; iron disorder; iron metabolism disorder; iron metabolism disorders
Parent terms: is a mineral metabolism disease
Child terms with annotated genes: aceruloplasminemia (1); neurodegeneration with brain iron accumulation (24); iron deficiency anemia (25); Hyperferritinemia (2); Iron Overload (15)
